DNAJB8 (Homo sapiens): relations recorded in MSigDB transcription factor motif sets

DNAJB8 has its expression controlled by CUX1; ESRRA; POU2F1; VSX1; ZHX2.